Transcription factor: MYC (MYC proto-oncogene, bHLH transcription factor)
Species: Homo sapiens
Database: ChEA3 tissue library, hematopoietic
Content: genes co-expressed with the factor in samples of this tissue

Co-expressed genes (300):
FASN TRIM28 DHCR24 PRMT1 SCD TUBB SLC7A1 PES1 TTLL12 DHCR7 EIF4G1 SSRP1 LRRC59 FKBP4 EIF5A IPO4 HNRNPF CLUH MCM2 FADS2 MRPL12 PRPF19 CDK4 TYMS NPM3
LMNB2 SRSF1 WDR5 LMNB1 ZNF488 HMGA1 FBL LSS SLC29A2 ATAD3A SLC25A10 KHSRP YWHAG HSPA8 C1QBP MLC1 CCT4 TOMM40 NUCLEOLIN DDB1 TMEM109 EIF3C PA2G4 MRM1 SND1
SNRPA UBL4A STIP1 RAC3 FDFT1 CENPVL3 ASPNAT PSMD3 ISOC2 CCDC86 TUBA1B HMGCS1 SREBF2 UBE2SP1 PSME3 PCNA RANGAP1 RRS1 PRKDC CDC20 KPNB1 CALR PTGES3 PTBP1 SLC38A5
CHERP USP5 PCYT2 SERBP1 SQLE MCM4 MAZ PLA2G3 PLK1 MDH2 YBX1 RP11-108F13.2 LRP5 PKM FARSA EIF3B HMGCR ESYT1 FADS1 SEC61A1 RPL14 KLHDC3 ZBTB12 SNRPB MCM6
TMEM97 ACLY CCT5 ICMT SLC19A1 SURF4 GANAB KIFC1 BOP1 TRAF7 HNRNPAB RPN1 H2AX NUCKS1 NONO GAPDH PODXL2 FEN1 INSIG1 IPO7 CDCA5 AHCY ELAVL1 RCC2 LARP1
VARS1 HIRA TUBA1C ALDH18A1 CCT7 NOP14 CHTF8 PPAN ZSWIM3 PACSIN3 CANX ACAT2 MIF TUBB4B SLC29A1 HNRNPM CCNA2 CERS1 GJA3 MTA2 RCC1 GTF2H4 SLCO4A1 HNRNPK PAICS
ATP5F1B EIF4A1 EEF2 RPL8 ACTB NOP9 NOC2L POLDIP2 NCAPD2 WBP1LP2 RPL4 AK2 WDR18 NACC1 TUFM CCT2 SHMT2 SRRT MCM3 RAVER1 NELFB RAN ILF3 SLC43A3 SLC25A6
HNRNPA2B1 PYCR2 NME2 CICP16 ALDOA PDIA6 ABHD17AP1 CCAR2 APH1A LRFN4 ASF1B FBXL19 RPS2 SCRIB SAE1 CALM3 U2AF2 XRCC5 PPP6R1 ATP1A1 UBE2M DDX54 ANKRD63 SENP3 DPP3
TPX2 PHGDH HNRNPC INPP5J RPL27A HDGF MTHFD1L DHFR ODC1 RPP25 PRRC2A DNMT1 SCAF1 UNG FZD9 SLC1A5 TOMM20 UBTF P4HB ARMC6 BLTP2 RPL7A PHB2 GATAD2A WDR82
CYC1 MRPS34 FAM78A RBM42 GLO1 IFRD2 RP11-350O14.18 ACTG1 LDHA SLC39A14 RACGAP1 ZNF768 XPOT CERS2 RPL6 CAD MVK CCDC106 UPF1 NAA50 CBX2 FDPS DNAAF5 NRROS VCP
PEBP1 NXPH2 PSAT1 MLEC IPO5 DAZAP1 TRAP1 ARHGDIA DDX21 POLR2E RP11-805F19.4 HNRNPUL1 NALF2 EIF3A NME4 PYCR1 RPL28 CARM1 KIF2C PHB1 EIF4H SLC25A3 AP1S1 EEF1G DUT
JPT2 TMEM250 APEH ERF MYBBP1A DCAF7 SRM NPM1 SREBF1 MSN SF3B4 TBL3 SLC52A2 B3GALT6 PSMD8 PPM1G MGAT2 LSM4 HYOU1 SPN FMC1-LUC7L2 DOLPP1 SEMA3G RUVBL2 RP11-216L13.21
